# Il26 cells, Colon

Organism: Homo sapiens
Source: singleCellBase
Tissue: Colon

Markers, PMID 32747828 (1):
IL26

Papers: Single-cell atlas of colonic CD8+ T cells in ulcerative colitis
